IDH2-DT
Homo sapiens, Enrichr library lncHUB lncRNA Co-Expression

Set type: genes whose expression correlates most with the named gene across public RNA-seq samples
Resource: https://amp.pharm.mssm.edu/lnchub/

Genes (100):
ACO2 ACSBG1 ACYP2 ADCY2 ALDOC AMER2 APC2 ATP6V0A4 ATP6V0D2 ATP6V0E2 BAALC BSND C18orf32 C3orf18 CADM4 CDH20 CERS1 CIPC CKB CLCNKB CLN8 CLNK CTNND2 DCLK2 DEFB1
DMRT2 DTNA DUSP15 ENHO EVI5L FAM107A FAM13C FAM181B FBXO44 FEZ1 FMN2 FOXI1 GABARAPL2 GDF1 GPM6B GPRC5B HCN2 HEPACAM HEPN1 HSD11B2 IDH2 IL17D INSYN1 IQCK KCNJ10
KCNJ11 KLHL25 KLK15 LIX1 MLC1 MPC1 MRO MTSS2 MTURN NDRG2 NKAIN4 PACRG PAQR6 PEA15 PINK1 PLEKHB1 PNPLA8 POLR3H POU6F1 PPP2R2B PRKAG2 PTGR2 PVALB RAB41 RANBP3L
RFTN2 RFX4 RND2 SLC25A18 SLC25A4 SLC43A2 SLCO1A2 SNN SPARCL1 SPIRE1 SYT17 TBC1D14 THRA TMEM213 TMEM38A TMEM61 TMEM9B TRIM50 TSC22D4 TSPAN5 TSPAN7 TTYH1 VXN WASF3 ZBTB47
